Gene list: hsa-miR-1306
Species: Homo sapiens
Database: Harmonizome dataset TargetScan Predicted Conserved microRNA Targets
Description: microRNA 1306. microRNAs (miRNAs) are short (20-24 nt) non-coding RNAs that are involved in post-transcriptional regulation of gene expression in multicellular organisms by affecting both the stability and translation of mRNAs. miRNAs are transcribed by RNA polymerase II as part of capped and polyadenylated primary transcripts (pri-miRNAs) that can be either protein-coding or non-coding. The primary transcript is cleaved by the Drosha ribonuclease III enzyme to produce an approximately 70-nt stem-loop precursor miRNA (pre-miRNA), which is further cleaved by the cytoplasmic Dicer ribonuclease to generate the mature miRNA and antisense miRNA star (miRNA*) products. The mature miRNA is incorporated into a RNA-induced silencing complex (RISC), which recognizes target mRNAs through imperfect base pairing with the miRNA and most commonly results in translational inhibition or destabilization of the target mRNA. The RefSeq represents the predicted microRNA stem-loop. [provided by RefSeq, Sep 2009] (NCBI Entrez Gene Database, 100302197)
Link: http://www.targetscan.org/cgi-bin/targetscan/vert_70/targetscan.cgi?mirg=hsa-miR-1306
Set type: microRNA
Association: target gene-microRNA associations predicted using conserved miRNA seed sequences
Measurement: association by computational motif search

Genes (7):
HNRNPA2B1 WAPL DCUN1D4 CEP41 NFIX FJX1 ARK2C
